Organism: Sus scrofa
Source: miEAA, miRBase Cluster precursor

microRNAs (2):
- ssc-mir-497
- ssc-mir-195

microRNA set: chr12 54717025 54717394
